Relations of Homo sapiens ENTREP1 in curated interaction databases, through Pathway Commons

ENTREP1 interacts with ABCA3 (BioGRID) [PMID 26186194]; ADGRL1 (IntAct/BioGRID) [PMID 26186194, 28514442, 33961781]; AGPAT3 (IntAct/BioGRID) [PMID 26186194, 28514442, 33961781]; ANKRD13A (IntAct/BioGRID) [PMID 26186194, 28514442, 33961781]; ANKRD13D (IntAct/BioGRID) [PMID 26186194, 28514442, 33961781, 34927784]; ANO6 (IntAct/BioGRID) [PMID 26186194, 28514442, 33961781]; ARIH1 (IntAct) [PMID 34927784]; ASCC2 (IntAct) [PMID 34927784]; BAG3 (IntAct/BioGRID/HPRD) [PMID 16189514, 34927784]; C1orf43 (IntAct/BioGRID) [PMID 28514442, 33961781]; CALCOCO2 (IntAct/BioGRID) [PMID 21516116, 25416956]; CAPN15 (IntAct/BioGRID) [PMID 26186194, 28514442, 33961781]; CCDC127 (IntAct) [PMID 34927784]; CHPT1 (IntAct/BioGRID) [PMID 26186194, 28514442, 33961781]; CHRNA5 (BioGRID) [PMID 26186194, 33961781]; CLDND1 (IntAct/BioGRID) [PMID 26186194, 28514442, 33961781]; CTDNEP1 (BioGRID) [PMID 26186194]; CUEDC1 (IntAct/BioGRID) [PMID 26186194, 28514442, 33961781]; CYP51A1 (BioGRID) [PMID 26186194]; DCAKD (BioGRID) [PMID 26186194]; DCUN1D1 (IntAct) [PMID 34927784]; DNAJC1 (IntAct/BioGRID) [PMID 26186194, 28514442, 33961781]; ENTREP3 (IntAct/BioGRID) [PMID 26186194, 28514442, 33961781]; EPHX1 (IntAct/BioGRID) [PMID 26186194, 28514442]; EPN1 (IntAct) [PMID 34927784].
ENTREP1 interacts with EPN2 (IntAct) [PMID 34927784]; FAM8A1 (BioGRID) [PMID 26186194]; FZD2 (IntAct/BioGRID) [PMID 26186194, 28514442, 33961781]; GHDC (IntAct/BioGRID) [PMID 26186194, 28514442, 33961781]; GJA1 (BioGRID) [PMID 26186194]; GJC1 (BioGRID) [PMID 26186194]; GRAMD1A (BioGRID) [PMID 26186194]; GRIPAP1 (IntAct) [PMID 34927784]; HECW2 (IntAct/BioGRID) [PMID 26186194, 28514442, 33961781, 34927784]; HERC2 (IntAct) [PMID 34927784]; HERC3 (BioGRID) [PMID 26186194]; HMGCR (BioGRID) [PMID 26186194]; HUWE1 (IntAct) [PMID 34927784]; ITCH (IntAct/BioGRID) [PMID 26186194, 28514442, 33961781, 34927784]; KCNG1 (IntAct/BioGRID) [PMID 26186194, 28514442, 33961781]; KHNYN (IntAct) [PMID 34927784]; KLHL20 (IntAct/BioGRID) [PMID 26186194, 28514442]; LGR4 (IntAct/BioGRID) [PMID 26186194, 28514442, 33961781]; MAD2L2 (IntAct) [PMID 34927784]; MYO6 (IntAct) [PMID 34927784]; NEDD4 (IntAct/BioGRID) [PMID 26186194, 28514442, 33961781, 35044719]; NEDD4L (IntAct/BioGRID) [PMID 26186194, 28514442, 33961781, 34927784]; OPTN (IntAct/BioGRID) [PMID 21516116]; OTUD4 (IntAct) [PMID 34927784]; PAX6 (IntAct) [PMID 34927784].
ENTREP1 interacts with PCNX3 (IntAct/BioGRID) [PMID 26186194, 28514442, 33961781, 34927784]; PDE3B (BioGRID) [PMID 26186194, 33961781]; PDZD8 (BioGRID) [PMID 26186194]; PIGA (IntAct/BioGRID) [PMID 26186194, 28514442]; PIK3C2A (IntAct) [PMID 34927784]; PIK3C2B (IntAct) [PMID 34927784]; POLH (IntAct) [PMID 34927784]; POLI (IntAct) [PMID 34927784]; RHBDD1 (IntAct/BioGRID) [PMID 26186194, 28514442, 33961781]; RHBDD3 (IntAct/BioGRID) [PMID 26186194, 28514442, 33961781]; RHBDF2 (IntAct/BioGRID) [PMID 26186194, 28514442, 33961781]; RNF115 (IntAct) [PMID 34927784]; RNF123 (IntAct) [PMID 34927784]; RNF168 (IntAct) [PMID 34927784]; RNF216 (IntAct) [PMID 34927784]; RPS27A (IntAct) [PMID 34927784]; SFN (IntAct/BioGRID/HPRD) [PMID 16189514]; SIDT2 (IntAct/BioGRID) [PMID 26186194, 28514442, 33961781]; SLC12A2 (BioGRID) [PMID 26186194]; SLC12A4 (IntAct/BioGRID) [PMID 26186194, 28514442, 33961781]; SLC12A6 (IntAct/BioGRID) [PMID 26186194, 28514442, 33961781]; SLC12A9 (IntAct/BioGRID) [PMID 26186194, 28514442, 33961781]; SLC26A2 (IntAct/BioGRID) [PMID 26186194, 28514442, 33961781]; SLC27A3 (BioGRID) [PMID 26186194]; SLC40A1 (BioGRID) [PMID 34927784].
ENTREP1 interacts with SLC9A1 (IntAct/BioGRID) [PMID 26186194, 28514442]; SOAT1 (IntAct/BioGRID) [PMID 26186194, 28514442]; SPRTN (IntAct) [PMID 34927784]; SPTLC2 (BioGRID) [PMID 26186194]; ST7 (BioGRID) [PMID 26186194]; STAM2 (IntAct/BioGRID) [PMID 21516116, 25416956]; STXBP4 (IntAct/BioGRID) [PMID 26186194, 28514442, 33961781]; SYNE2 (IntAct) [PMID 34927784]; TAX1BP1 (IntAct/BioGRID) [PMID 25416956]; TBC1D15 (IntAct/BioGRID) [PMID 26186194, 28514442, 33961781]; TBL2 (BioGRID) [PMID 26186194]; TDP2 (IntAct) [PMID 34927784]; TMEM179B (IntAct/BioGRID) [PMID 26186194, 28514442, 33961781]; TMEM259 (BioGRID) [PMID 26186194]; TMEM63A (IntAct/BioGRID) [PMID 26186194, 28514442, 33961781]; TMPPE (IntAct/BioGRID) [PMID 26186194, 28514442, 33961781]; TNIP1 (IntAct) [PMID 34927784]; TRIM32 (IntAct/BioGRID) [PMID 26186194, 34927784]; TTYH3 (BioGRID) [PMID 26186194]; TYW1 (IntAct/BioGRID) [PMID 26186194, 28514442]; UBA52 (IntAct) [PMID 34927784]; UBAC1 (IntAct) [PMID 34927784]; UBB (IntAct) [PMID 34927784]; UBC (IntAct) [PMID 34927784]; UBQLN1 (IntAct/BioGRID) [PMID 25416956, 34927784].
ENTREP1 interacts with UBQLN4 (IntAct) [PMID 34927784]; UBR5 (IntAct) [PMID 34927784]; UBXN1 (IntAct/BioGRID) [PMID 25416956]; UBXN6 (IntAct) [PMID 34927784]; UIMC1 (IntAct) [PMID 34927784]; UPK3BL1 (BioGRID) [PMID 26186194]; USF2 (IntAct) [PMID 34927784]; USP13 (IntAct) [PMID 34927784]; USP5 (IntAct) [PMID 34927784]; WRAP73 (BioGRID) [PMID 33961781]; WWC2 (IntAct) [PMID 34927784]; WWOX (IntAct/BioGRID) [PMID 26186194, 28514442, 33961781]; WWP1 (IntAct/BioGRID) [PMID 25416956, 26186194, 28514442, 29892012, 33961781]; WWP2 (IntAct/BioGRID) [PMID 25416956, 28514442, 29892012, 31515488, 33961781, 34927784]; YWHAB (IntAct/BioGRID) [PMID 28514442]; YWHAE (IntAct/BioGRID) [PMID 28514442, 34927784]; YWHAG (IntAct/BioGRID) [PMID 26186194, 28514442, 33961781]; YWHAQ (IntAct/BioGRID) [PMID 28514442, 33961781]; YWHAZ (IntAct/BioGRID) [PMID 26186194, 28514442, 33961781, 34927784].